Transcription factor: NKX2-2 (NK2 homeobox 2)
Species: Homo sapiens
Database: ChEA3 tissue library, other lower GI
Content: genes co-expressed with the factor in samples of this tissue

Co-expressed genes (300):
FIGNL2, XKR7, FBP2, AC213203.1, MALL, PCBP2, GREP1, NBPF7P, MYH1, CYP4F23P, API5P2, ZBTB45P1, MYH2, RP11-141C7.5, HMGN2P47, SULT1A3, KRT89P, MOXD2P, RP11-586K12.13, RP11-123K3.4, ENPP7P7, VENTXP6, PFN1P3, AC010642.2, NBPF4,
RBMY2EP, GPR79P, CEACAM20, RP11-157L3.6, PTMAP4, TMEM247, RP11-84A14.6, BMS1P7, RP11-69H7.2, ANTXRLP1, TRGV1, RP11-141C7.2, PDXDC1, HMGN2P28, NBPF6, MYADML2, RP11-403I13.9, AC025263.3, CPLX3, PFN1P9, CTXN2, STRIP1, RP5-875O13.7, TRGV3, RP11-474N8.9,
NIPA2P1, TRBV27, RP11-15B24.3, ENPP7P3, SLC25A24P1, RP11-481L19.3, RP11-440I14.4, ZBTB32, AC096579.13, AC090958.5, RBMY2TP, RP11-690I21.3, CH17-478G19.2, AC130709.1, RP11-505K9.4, RP11-741G21.1, RP11-481L19.2, AKR1C8, GS1-600G8.4, PDZK1P1, OR5BK1P, FADS2B, DEFB109B, ENPP7P4, SEC16B,
ENPP7P2, IFNWP19, MT1CP, PPP1R2P1, SPTLC1P1, RP11-23J9.6, MRPS6P2, PKD1L3, FAM25A, HSFY2, RP11-885B4.2, ANTXRL, RP11-343C2.9, PFN1P10, PHB1P8, RP11-403I13.4, RP11-64D22.5, LRRC77P, NBPF5P, CTD-2547E10.6, AP002884.2, TRGV4, IMPA1P1, RP11-77K12.5, ST3GAL1P1,
RP11-382B18.5, CTC-250P20.2, RP5-1059H15.1, AC007228.8, BP-2171C21.2, AP005242.1, OR10Y1P, HNRNPA1P7, RPL23AP1, C5orf67, RP11-536C10.20, AC027682.1, PFN1P4, ATXN3L, TMEM238L, AP1B1P1, PGBD4P3, RP11-1223D19.2, FAM187B2P, OR5BT1P, RP3-465N24.5, HCG27, FAM27B, OR8B1P, FOXD3,
ABCB1, RP11-508N22.9, BMS1P3, UBE2L2, RP11-478C6.2, RP13-210D15.9, SERPINA15P, VPS11, CTC-295J13.3, RP11-345F18.1, AC073464.7, TRBV11-1, RP11-100G15.12, CCDC196, RP11-262H14.11, ACTN3, XX-FW81066F1.2, LILRP2, IL36RN, AC093724.2, DEFB109D, RP11-58C22.1, CDRT15, ALPP, RP11-529I21.2,
RP11-756A22.7, RPS9P1, RP11-303G3.6, TRGV5, NLRP3P1, FAM74A3, BMS1P21, OR5BA1P, ZNF705EP, FAM25G, RP11-12A20.11, PARP4P3, XXBAC-BPG181B23.6, SLC6A21P, NUP210P3, TSPEAR, RP1-172N19.1, RP11-236F9.2, UBE2L4, RP11-50E11.2, RNY4P13, RPS21P4, RP11-83J16.3, RP11-23J9.3, HCG22,
PRSS51, CCDC179, MED28P7, SNX18P26, CHRNB2, RP11-392E22.5, NPM1P43, RP11-250H24.2, AC243587.1, HMGN2P5, HMGN2P20, UOX, HNRNPA1P33, ESRRAP2, RP5-937E21.8, GOLGA8M, AC010547.9, RP11-433C9.3, KRTAP5-2, RP4-614O4.11, NME2P1, AC114737.3, RP11-193F5.4, LY6L, CD99P1,
AC144568.4, RP11-128B16.5, OOSP1, AC005779.2, CPSF1P1, RP11-23J9.7, SLC25A24P2, FMO2, FAM238A, AP003419.11, OR8T1P, RP11-402G3.5, SNX18P2, SIGLEC6, GLUD1P6, RPL23AP18, PRAC2, RP11-550I24.3, HNRNPA1P17, BTG1P1, PAGE5, NBPF22P, AL365273.1, CTD-2134P3.2, PCBP2P1,
CYP4F25P, RP5-875O13.6, TLX1, RP11-369J21.13, OR2A1, PTCHD3P1, RP11-368M16.7, RBBP4P2, RP11-576N17.3, PPP2R2D, AF011889.5, RP11-12A20.13, RP11-454P7.3, LMAN1L, ADRB3, OR2A42, SMURF2P1, KCNJ10, TRGV2, PGAM2, RP11-274B21.12, PIK3R6, AF213884.1, RP11-96C23.11, RP11-214K3.25,
AC055876.1, GS1-259H13.13, SPDYE18, HNRNPA1P9, CALR4P, RP11-98L12.2, RP11-495P10.9, MGAM2, CRHBP, RP11-40F6.1, HNRNPA1P62, AL450992.6, SVIL2P, RP11-574E24.3, CYP4A26P, PFN1P6, CTD-2313N18.7, MRPL35P2, RPL7P60, IGKJ2, SMIM2, IDSP1, ACSM4, R3HDML, RP11-453E17.3,
RP11-17M15.2, RP3-511B24.5, TRBV11-3, RP11-72I2.1, RP11-403P17.5, RP11-55J15.2, BMS1P2, DEFB131A, RPL23AP51, CSPG4P13, AC007283.4, CTC-479C5.6, HMGN2P27, OR2U1P, RP11-723O4.3, PTP4A1P6, RP11-212P7.1, CHRM1, DNMT3L, NBPF1, REP15, RP11-495P10.10, ALX3, COX7BP2, RPL23AP11
